Gene set: potter's syndrome
Species: Homo sapiens
Database: Harmonizome dataset DISEASES Text-mining Gene-Disease Association Evidence Scores
Description: An oligohydramnios desribing the typical physical appearances of a fetus or neonate due to oligohydramnios experienced in the womb where there is a decrease in amniotic fluid volume sufficient to cause disruptions in morphogenesis of the fetus. (Human Disease Ontology, DOID_12594)
Set type: disease
Association: gene-disease associations from automated text-mining of biomedical literature
Measurement: association by text-mining

Genes (10):
HHLA1 GRAP2 PLA2G10 LAX1 PLA2G2A GDNF AFP PLA2G1B RET SRC
